Organism: Xenopus laevis
Source: Alliance of Genome Resources disease annotations
Evidence codes: IEA electronic annotation

Associated genes (3):
- slf2.L (SMC5-SMC6 complex localization factor 2 L homeolog): implicated via orthology, IEA based on SLF2 (Hsa)
- smc5.S (structural maintenance of chromosomes 5 S homeolog): implicated via orthology, IEA based on SMC5 (Hsa)
- smc5.L (structural maintenance of chromosomes 5 L homeolog): implicated via orthology, IEA based on SMC5 (Hsa)

Further genes annotated to more specific terms (6):
- bub1b.L (BUB1B, mitotic checkpoint serine/threonine kinase L homeolog)
- cep57.S (centrosomal protein 57kDa S homeolog)
- mad1l1.L (mitotic arrest deficient 1 like 1 L homeolog)
- trip13.L (thyroid hormone receptor interactor 13 L homeolog)
- cep57.L (centrosomal protein 57kDa L homeolog)
- cenatac.S (centrosomal AT-AC 4 S homeolog)

Disease: mosaic variegated aneuploidy syndrome
A syndrome that is characterized by cell mosaicism where at least one-quarter of cells have an abnormal number of chromosomes.
Identifier: DOID:0080688
Synonyms: mosaic variegated aneuplody microcephaly syndrome; mosaic variegated aneuploidy syndromes; Warburton-Anyane-Yeboa Syndrome
Parent terms: is a chromosomal disease; is a intellectual disability; is a microcephaly; is a syndrome
Child terms with annotated genes: mosaic variegated aneuploidy syndrome 4 (1); mosaic variegated aneuploidy syndrome 7 with inflammation and tumor predisposition (1); mosaic variegated aneuploidy syndrome 1 (1); mosaic variegated aneuploidy syndrome 2 (2); mosaic variegated aneuploidy syndrome 3 (1)
